Set: pcm1
Species: Homo sapiens
Database: Harmonizome dataset GeneRIF Biological Term Annotations
Description: pericentriolar material 1. The protein encoded by this gene is a component of centriolar satellites, which are electron dense granules scattered around centrosomes. Inhibition studies show that this protein is essential for the correct localization of several centrosomal proteins, and for anchoring microtubules to the centrosome. Chromosomal aberrations involving this gene are associated with papillary thyroid carcinomas and a variety of hematological malignancies, including atypical chronic myeloid leukemia and T-cell lymphoma. [provided by RefSeq, Sep 2010] (NCBI Entrez Gene Database, 5108)
Set type: biological term
Association: gene-biological term associations from literature-supported statements describing functions of genes
Measurement: association by literature curation

Genes (9):
CEP290, DISC1, HAP1, HOOK2, HOOK3, PCM1, PIBF1, PLK1, RAB8A
